Organism: Homo sapiens
Source: Blood transcription modules (Li and others, 2014)

Genes (20):
- COL16A1 (collagen type XVI alpha 1 chain)
- TCF15 (transcription factor 15)
- CES1P1 (carboxylesterase 1 pseudogene 1)
- MSC (musculin)
- FUT7 (fucosyltransferase 7)
- ZNF205 (zinc finger protein 205)
- PSD (pleckstrin and Sec7 domain containing)
- SEC14L2 (SEC14 like lipid binding 2)
- ADARB1 (adenosine deaminase RNA specific B1)
- SIX5 (SIX homeobox 5)
- MAPRE3 (microtubule associated protein RP/EB family member 3)
- CLDN5 (claudin 5)
- ELAVL3 (ELAV like RNA binding protein 3)
- CDKN2B (cyclin dependent kinase inhibitor 2B)
- PDLIM7 (PDZ and LIM domain 7)
- CFB (complement factor B)
- LTB4R2 (leukotriene B4 receptor 2)
- GP1BB (glycoprotein Ib platelet subunit beta)
- SAA1 /// SAA2
- IL4I1 /// NUP62 /// SIGLEC11

Module: TBA (M70.0)
